# Leber Congenital Amaurosis

Organism: Homo sapiens
Source: DisGeNET, curated associations
Class: Disease or Syndrome

Associated genes (22):
- CRX (cone-rod homeobox): score 0.80; CTD, GENOMICS_ENGLAND, ORPHANET; 3 papers
- RPE65 (retinoid isomerohydrolase RPE65): score 0.80; CLINGEN, CTD, GENOMICS_ENGLAND, ORPHANET; 19 papers
- CRB1 (crumbs cell polarity complex component 1): score 0.80; CTD, GENOMICS_ENGLAND, ORPHANET; 2 papers
- RPGRIP1 (RPGR interacting protein 1): score 0.80; CTD, GENOMICS_ENGLAND, ORPHANET; 3 papers
- NMNAT1 (nicotinamide nucleotide adenylyltransferase 1): score 0.80; CTD, GENOMICS_ENGLAND, ORPHANET; 5 papers
- AIPL1 (AIP like 1 HSP90 co-chaperone): score 0.70; GENOMICS_ENGLAND, ORPHANET; 1 papers
- CEP290 (centrosomal protein 290): score 0.70; GENOMICS_ENGLAND, ORPHANET; 2 papers
- IQCB1 (IQ motif containing B1): score 0.68; GENOMICS_ENGLAND, ORPHANET; 2 papers
- LCA5 (lebercilin LCA5): score 0.68; GENOMICS_ENGLAND, ORPHANET; 2 papers
- SPATA7 (spermatogenesis associated 7): score 0.67; CTD, GENOMICS_ENGLAND, ORPHANET; 2 papers
- TULP1 (TUB like protein 1): score 0.66; GENOMICS_ENGLAND, ORPHANET; 2 papers
- KCNJ13 (potassium inwardly rectifying channel subfamily J member 13): score 0.65; GENOMICS_ENGLAND, ORPHANET; 2 papers
- LRAT (lecithin retinol acyltransferase): score 0.65; CTD, GENOMICS_ENGLAND, ORPHANET; 3 papers
- IMPDH1 (inosine monophosphate dehydrogenase 1): score 0.63; CTD, GENOMICS_ENGLAND, ORPHANET; 2 papers
- RD3 (RD3 regulator of GUCY2D): score 0.60; GENOMICS_ENGLAND, ORPHANET; 2 papers
- GUCY2D (guanylate cyclase 2D, retinal): score 0.50; ORPHANET; 1 papers
- RDH12 (retinol dehydrogenase 12): score 0.50; ORPHANET; 2 papers
- USP45 (ubiquitin specific peptidase 45): score 0.31; ORPHANET; 1 papers
- GDF6 (growth differentiation factor 6): score 0.31; ORPHANET; 2 papers
- PCYT1A (phosphate cytidylyltransferase 1A, choline): score 0.30; ORPHANET; 1 papers
- IFT140 (intraflagellar transport 140): score 0.30; ORPHANET; 1 papers
- MERTK (MER proto-oncogene, tyrosine kinase): score 0.30; GENOMICS_ENGLAND; 0 papers

UMLS: C0339527
